Organism: Danio rerio
Source: Alliance of Genome Resources disease annotations
Evidence codes: IEA electronic annotation

Associated genes (2):
- cltca (clathrin, heavy chain a (Hc)): implicated via orthology, IEA based on CLTC (Hsa)
- cltcb (clathrin, heavy chain b (Hc)): implicated via orthology, IEA based on CLTC (Hsa)

Disease: autosomal dominant intellectual developmental disorder 56
An autosomal dominant intellectual developmental disorder that is characterized by global developmental delay, intellectual disability and in most cases hypotonia, delayed walking, poor fine motor skills, and poor or absent speech that has material basis in heterozygous mutation in the CLTC gene on chromosome 17q23.
Identifier: DOID:0080226
Synonyms: autosomal dominant mental retardation 56; CLTC-RELATED CONDITION; INTELLECTUAL DISABILITY, AUTOSOMAL DOMINANT 56; MRD56
Parent terms: is a autosomal dominant intellectual developmental disorder
